H3K27me3_CD4+ CD25- Th Primary Cells
Homo sapiens, Harmonizome dataset Roadmap Epigenomics Histone Modification Site Profiles

Set type: histone modification site profile
Association: gene-histone modification site profile associations by modification of histone near gene in cell or tissue
Measurement: histone DNA-binding by ChIP-seq

Genes (491):
ABCA12, ABCC12, ACE, ACMSD, ACOT12, ADAMTS16, ADAMTS19, ADAMTS2, ADAMTS3, ADCY2, ADGRA1, ADGRA3, ADGRG2, ADORA2A-AS1, AFP, AIF1L, ALDH2, ANGPTL4, ANKRD19P, ANKRD26P3, APLN, AR, ARHGAP44, ASCL2, ASIC1,
ASTN2, ATP13A5, ATP1A2, ATP1B1, ATP6V1B1, AXL, B3GAT2, B4GALNT2, B4GALT6, BAIAP3, BAMBI, BASP1, BASP1-AS1, BCRP2, BEND6, BHMT, BPIFA3, C11orf87, C1QTNF4, C3orf80, C8orf34, C9orf50, CA10, CA14, CACNA1B,
CACNA2D1, CASKIN1, CAVIN1, CBFA2T3, CBLN4, CCDC178, CCDC80, CCDC85A, CCKAR, CCL20, CCR10, CD109, CD86, CDA, CDH7, CERS1, CFAP74, CFTR, CHRNB2, CHST13, CHST3, CIBAR1P2, CIROZ, CLCA2, CLDN3,
CLDN5, CMBL, CNRIP1, CNTN5, CNTNAP1, COL11A1, COL3A1, COL4A6, COL5A1, COL6A5, COL8A1, COX6B2, COXFA4L2, CPA3, CPLX2, CPLX3, CRABP1, CRISPLD1, CRYGD, CST3, CTHRC1, CTNND2, CTSL3P, CXCL5, CYP3A43,
CYP4A11, DACT1, DAPK1, DEFB121, DENND5B, DGAT2, DKK3, DNAJC22, DNTT, DOC2A, DOC2B, DOCK1, DOK7, DPP6, DPYSL2, DUSP4, DYNC1I1, DYNLT5, ECEL1, EGF, ELAVL3, ELAVL4, ELOVL4, EPCAM, EPDR1,
EPHA5, ETNPPL, EVC, EXOC3L2, F11, FAIM2, FAM110D, FAM135B, FAM163A, FAT1, FFAR4, FGFBP2, FGFR2, FIGN, FLJ41941, FOXA1, FOXB1, FPR3, FRG2C, FRMD3, G0S2, G6PC1, GAB4, GABRB3, GABRD,
GABRE, GABRG3, GABRP, GAD1, GAL, GALNTL6, GAP43, GAS2L3, GATM, GCAT, GDF1, GHSR, GLIS1, GNG13, GPC4, GPM6A, GPR153, GPR31, GPR37L1, GPR62, GRB14, GRHL3, GRIA4, GRIK1, GRIN2D,
GRIN3B, GSC, GUCY1A2, HCG4, HCN1, HEPACAM, HMGCS2, HPGD, HPYR1, HSPB3, HSPB8, HTR1B, HTR2C, ID1, IFITM10, IGDCC3, IL12RB2, IL20, IL23R, IRX5, ISM2, KCNB2, KCND2, KCNE3, KCNG3,
KCNH4, KCNH7, KCNK16, KCNT2, KCTD8, KIAA1614, KIF6, KLHL23, KRT26, KRT72, KRT8P41, KSR2, KY, LAMA5, LCE6A, LGR6, LHX1, LIN7A, LINC00242, LINC00421, LINC02872, LINC03103, LINGO1, LOC100129620, LOC100506274,
LOC283299, LOC284294, LOC400620, LOC440461, LOC647323, LPO, LRRIQ4, LRRN2, LTBP1, LYPD1, MAGI1, MAPK12, MATN2, MCOLN2, ME1, MEGF11, MEIS2, MEOX2, MESP1, MEST, METTL21C, MGAT5B, MGC27382, MGC2889, MIPOL1,
MIR181A2, MIR190A, MIR190B, MIR3150A, MIR3150B, MIR320B1, MIR379, MIR4276, MIR4497, MIR4652, MIR4752, MIR483, MIR9-2, MLF1, MMP16, MMP28, MOXD1, MPPED2, MPST, MRAS, MSGN1, MT1H, MT1L, MUC12, MYCNOS,
MYOCD, MYT1, NACA4P, NANOS2, NAV1, NCAN, NCCRP1, NCKAP5, NCS1, NDRG4, NEBL, NEUROG3, NEXN, NFATC4, NHSL3, NID1, NKAIN3, NKAPL, NMBR, NODAL, NOL4, NOTO, NPBWR1, NPFFR2, NPR1,
NR0B1, NRG1, NUDT16L2P, OR10A3, OR10A6, OR10V1, OR14C36, OR1D2, OR2T6, OR51B6, OR52E8, OR52N5, OR5K3, OR8B8, OTOP1, P2RY1, P3H3, PACSIN3, PADI3, PAK5, PALM, PATE4, PAX5, PCDH17, PCDH19,
PCDH9, PCDHA11, PCDHA2, PCDHGA7, PDE3A, PDK4, PDLIM3, PDZRN4, PENK, PHGDH, PHLDA2, PHOSPHO1, PHYHIPL, PIK3R3, PITX3, PIWIL3, PKD2L1, PLCD4, PLD1, PLEKHG1, PLEKHG6, PLPPR5, PLS3, PNLIPRP3, PODN,
PON2, POU3F3, POU3F4, PPARG, PPFIA2, PPP1R3G, PRKCG, PRPH, PRPS1L1, PRR35, PRSS12, PTCHD1, PTPRD, PTX3, PXDC1, PYDC1, RAB38, RAB6C, RADIL, RAMP1, RAMP3, RASAL2, RASEF, RASGRP3, RBP1,
RBP4, RHOBTB3, RNF212, ROBO2, ROR2, RPSAP52, RUSC2, S100A12, S1PR3, SACK1F, SACS, SCCPDH, SCEL, SCRG1, SCRT1, SDR16C5, SEC14L5, SEMA3F, SEMA5A, SERPINB11, SFRP1, SHC4, SHH, SHISA2, SIAH3,
SIGLEC10, SIGLEC14, SIRPA, SLC10A4, SLC18A1, SLC18A3, SLC25A21, SLC27A6, SLC2A14, SLC35G2, SLC38A3, SLC47A1, SLC5A7, SLC6A15, SLIT1, SLIT2, SMIM10, SMO, SMTNL2, SNCA, SNCAIP, SNORD114-20, SNX16, SNX22, SNX31,
SOX17, SOX3, SOX4, SOX9, SP7, SPRY2, SRPX, STEAP3, STMN4, SULF2, SUOX, SYN3, SYNGR3, SYNPR, SYT1, SYT10, TAAR2, TANC1, TAS2R8, TBC1D16, TENM4, TENT5B, TEX41, TFAP2D, TGM5,
THBS4, THSD4, TIMP4, TLL2, TM6SF2, TMC5, TMEFF1, TMEM130, TMEM132E, TMEM145, TMPRSS2, TNFRSF11B, TNRC18, TNS3, TOX3, TRPC4, TRPC6, TRPV4, TSGA13, TST, TTC34, TUBA8, UBQLN3, UGGT2, UPK3A,
UST, VWA3B, WFDC9, WIF1, WNT3A, WTIP, XKR4, ZFPM2, ZNF232, ZNF471, ZNF618, ZNF662, ZNF804A, ZNF833P, ZPLD1, ZSWIM2
